GO term: T cell activation via T cell receptor contact with antigen bound to MHC molecule on antigen presenting cell
Species: Gallus gallus
Database: Gene Ontology annotations
Description: The change in morphology and behavior of a mature or immature T cell resulting from exposure to an antigen for which its T cell receptor is specific bound to an MHC molecule on an antigen presenting cell, leading to the initiation or perpetuation of an immune response.
Identifier: GO:0002291
Synonyms: T lymphocyte activation via T cell receptor contact with antigen bound to MHC molecule on antigen presenting cell; T-cell activation via T cell receptor contact with antigen bound to MHC molecule on antigen presenting cell; T-lymphocyte activation via T cell receptor contact with antigen bound to MHC molecule on antigen presenting cell
Parent terms: is a T cell activation involved in immune response
Aspect: biological process
Evidence codes: IEA electronic annotation

Genes annotated directly (3):
- PLXNA1 (plexin A1): involved in, IEA
- SEMA6D (semaphorin 6D): involved in, IEA
- TREM2 (triggering receptor expressed on myeloid cells 2): involved in, IEA
